Tritrichomonas suis: curated Gene Ontology annotations
Source: UniProt-GOA
Evidence codes: IDA direct assay

identical protein binding (molecular function, GO:0042802)
- IMPDH (Inosine-5'-monophosphate dehydrogenase): enables, IDA PMID:9271497

nucleotide binding (molecular function, GO:0000166)
- IMPDH: enables, IDA PMID:14766016

protein-containing complex (cellular component, GO:0032991)
- IMPDH: part of, IDA PMID:9271497
